Organism: Macaca mulatta
Source: Gene Ontology annotations
Aspect: biological process
Evidence codes: IEA electronic annotation

Genes annotated directly (1):
- SCN11A (sodium voltage-gated channel alpha subunit 11): involved in, IEA

GO term: behavioral response to formalin induced pain
Any process that results in a change in the behaviour of an organism as a result of a formalin pain stimulus.
Identifier: GO:0061368
Parent terms: is a behavioral response to chemical pain
